Organism: Homo sapiens
Source: Harmonizome dataset TargetScan Predicted Conserved microRNA Targets
Set type: microRNA
Association: target gene-microRNA associations predicted using conserved miRNA seed sequences
Measurement: association by computational motif search

Genes (328):
SMYD1, MAT2A, PTPRH, FBLN1, DDHD2, FBXL20, CIAO1, CTAGE1, SLC2A4RG, PAFAH1B1, FOXN3, EIF4E, BSDC1, ARFIP1, TBC1D13, PCGF1, NECAP1, CCDC178, GABRG3, GNL1, NUMA1, COL5A1, CASKIN1, CIC, LY86,
CAPN12, CACNG4, SVEP1, C2CD2L, TRIM44, LMX1B, EYA3, CD247, ABCC10, KIF17, TUBB, ASIC1, NCDN, NLGN2, KIF1C, STX1B, RBM14, OLR1, TNFAIP8L2-SCNM1, SCNM1, ITGA10, ANHX, PGK1, PRKAG1, TOM1L2,
KCNQ4, GP9, MGRN1, FGF18, NEO1, S1PR2, TSPAN2, UNC119B, IL16, ATP8B2, KIAA0753, ADGRG2, BMERB1, ZNF740, SHISA7, TLN1, ZNF831, GPRIN1, TEF, C20orf203, CDS2, SEMA5A, ADAMTS2, NFYC, CTNS,
SLC26A2, EDA, MYLK2, AMMECR1L, BAGE2, KMT5C, VWA3A, BAGE3, ATXN1L, TET3, CATSPERZ, SEMA3F, NAIF1, PGCKA1, ULK2, RPS6KA6, DMTN, CUL3, ATN1, VTI1A, DCAF16, DNMT3B, ARHGAP23, HDAC1, PPP1R10,
KCNK3, ARL6IP4, NNAT, NKX3-1, C1QTNF7, PCGF2, PALM, VSIR, ASAP3, SLC6A9, SORBS3, GGCX, TMEM209, FXYD6, NF2, SLC41A1, TEAD3, SNX1, CCND2, ARHGEF6, SPATA33, CACNG2, KRT80, RFWD3, PSMD8,
GABRE, ZBTB47, NIPBL, CLIP3, MBD6, MAL2, ELOA, SRCIN1, HGS, RALGPS1, STAT3, ATF6B, CYBRD1, SRSF1, TM2D2, HUWE1, DNTTIP1, FRAS1, MAP3K14, CBL, RGS6, PMVK, KDM5C, SMPDL3B, SLC25A14,
NOL4L, MGP, CHTF8, MGME1, DNAL4, MNT, TSPYL2, LZTS3, SOX6, SASH3, UBE2Q1, MLLT1, CNOT3, PAX8, ZBTB7B, DMWD, DTNB, LIMK2, TCF19, TEAD1, UNC5B, PPAN, RSAD1, TBKBP1, CALN1,
PPP1R9B, DLGAP2, ZNF579, VPS37D, TNF, ANKFY1, GTPBP2, R3HDM2, MARK2, PRX, MAVS, TMEM95, RBBP4, GPR173, SMARCC2, PKLR, NGFR, MSL1, TBC1D25, RGMA, COPS7A, BCAM, FOXJ1, NTN1, KLHL14,
SGTA, EHD2, SCN4A, SMG7, VAMP2, TMEM63B, TFDP2, BACH2, PSKH1, FIMP1, ANKRD52, FOSL2, DNAJC18, SYNPO, GLP1R, TRPM7, NECTIN4, SLC38A5, SREK1IP1, SLC22A5, NAV1, FLT1, DAGLA, RASL10B, CREBZF,
BTG2, IKZF4, MIDEAS, CSRNP3, MAFF, SLC27A4, BAHD1, ACVR1B, ZNF385A, MAFG, GIGYF1, SSH2, GIPC3, SYNCRIP, CYB561, DRD2, LARS2, LPP, COL4A4, FOXK1, SLCO3A1, RPH3AL, VSIG8, SP1, VAT1,
BBC3, SRRM4, TCF7, SEMA7A, USP2, H2AJ, GPR3, STK16, BTG1, PIP4K2C, ZNF704, SNPH, CLDN19, CDR2L, CPLX2, CNNM4, GIT1, GGT7, KSR2, PDE1B, AAK1, LASP1, GLG1, DNAJB12, HOOK3,
WNK3, RASGRF1, RUNX3, OSBPL7, CHD3, EXTL3, TEN1, PACSIN1, TM9SF4, CYB5R5, TNS3, CADM3, CELF6, DNAJB2, SPRED1, FZD4, HNRNPUL2, SLAIN2, ALX4, ST8SIA2, DCX, SCRT2, PEG3, ZBTB8A, SH3TC2,
NEUROD2, ATP1B2, RORA, TANC2, XPO5, HNRNPU, PDGFRB, SYT2, LMLN, NOS1, ZFHX3, NALF2, SV2B, SORT1, IGSF9B, SETD7, PTPRT, BAZ2A, TMOD2, FAXC, SH3PXD2A, PTGIS, FIGNL2, MED1, DYRK2,
CACNA1E, EEIG1, HEYL

Set: hsa-miR-4700-5p
Link: http://www.targetscan.org/cgi-bin/targetscan/vert_70/targetscan.cgi?mirg=hsa-miR-4700-5p
